# MP_DELAYED_ROSTRAL_NEUROPORE_CLOSURE

Organism: Mus musculus
Source: MSigDB 2026.2.Mm, Mammalian Phenotype Ontology

a delay in the fusion of the cephalic neural folds

Members (6):
- Atp1b1 (ATPase, Na+/K+ transporting, beta 1 polypeptide)
- Folr1 (folate receptor alpha)
- Got2 (glutamatic-oxaloacetic transaminase 2, mitochondrial)
- Hacd2 (3-hydroxyacyl-CoA dehydratase 2)
- Msl1 (male specific lethal 1)
- Tmem70 (transmembrane protein 70)

Exact source: MP:0012708
